Organism: Homo sapiens
Source: miEAA, miRTarBase mature

microRNAs (13):
hsa-miR-25-3p, hsa-miR-324-5p, hsa-miR-329-3p, hsa-miR-362-3p, hsa-miR-3680-5p, hsa-miR-3941, hsa-miR-5680, hsa-miR-603, hsa-miR-606, hsa-miR-6508-5p, hsa-miR-8067, hsa-miR-8485, hsa-miR-92a-3p

microRNA set: ASS1
